Disease: glycine N-methyltransferase deficiency
Species: Homo sapiens
Database: GenCC gene-disease validity submissions
Identifier: MONDO:0011698

Genes (1):
- GNMT (glycine N-methyltransferase): limited (autosomal recessive, Ambry Genetics); limited (autosomal recessive, ClinGen) PMID:11131452 PMID:11596649; strong (autosomal recessive, Labcorp Genetics (formerly Invitae)) PMID:11810299 PMID:14739680; limited (unknown, Labcorp Genetics (formerly Invitae)) PMID:11810299 PMID:14739680; 2 more
